Relations of Homo sapiens SPNS1 in MSigDB transcription factor motif sets, through Pathway Commons

SPNS1 has its expression controlled by ARNT; MAX; MYC; SREBF1; YY1.